Relations of Homo sapiens ZNF407 in MSigDB transcription factor motif sets, through Pathway Commons

ZNF407 has its expression controlled by ATP12A; FOXJ2; GATA1; IRF8; POU2F1; RFX1; RUNX1; STAT5A; TEF.